cd20
Homo sapiens, Harmonizome dataset GeneRIF Biological Term Annotations

Set type: biological term
Association: gene-biological term associations from literature-supported statements describing functions of genes
Measurement: association by literature curation

Genes (20):
BAX, BCL2L1, CD19, CD22, CD24, CD33, CD5, CSF2, CTNNB1, FCGR3A, FOXP3, ICAM3, MS4A1, MTAP, PROM1, PTEN, PTGS2, TIA1, TLR9, TRA
